Organism: Homo sapiens
Source: Enrichr library BioPlex 2017
Set type: proteins that physically interact with the named protein or belong to its complex
Resource: http://bioplex.hms.harvard.edu/

Genes (43):
ARF5, ARL5B, ARL8B, ATP12A, ATP2A3, ATP2B2, BNIP1, C6orf120, CDK5RAP3, CTDNEP1, DCAKD, DDRGK1, DHRS7, EMB, EPHX1, GHDC, GOSR1, HMOX1, LRP11, MIA2, MIA3, MTARC1, PBX2, PDZD8, PLAA,
RAB8A, RHEB, RMND1, RNF167, SAR1B, SRPRA, STX18, STX5, STX8, THEM6, TIMM29, TMX2, TRIM32, TTC1, UBE2Q1, UBE3A, USP16, VRK2

Gene set: SRPRB
